IDH1 (Homo sapiens): relations recorded in MSigDB transcription factor motif sets

IDH1 has its expression controlled by CEBPB; FOXC1; FOXJ1; MAZ; SP1.